ZNF843 human tf ARCHS4 coexpression
Homo sapiens, Enrichr library ARCHS4 TFs Coexp

Set type: genes whose expression correlates most with the named gene across public RNA-seq samples
Resource: http://amp.pharm.mssm.edu/archs4

Genes (299):
ZBTB25, RP3-423B22.5, AP006285.1, RP4-673D20.3, RAD51C, TERF1P3, OR8B5P, GAPDHP39, PRR19, CRPPA, ZBTB8A, FAM9B, RDH13, SSX3, CHMP2B, RP11-403B2.10, NKAP, DCDC1, RPL7P6, RP5-1000K24.2, ZC3H12D, PCDHB1, C6orf141, SGK3, KLC3,
AP4S1, HERC2P8, ZNF674, ZNHIT3, UBXN2A, PTCHD1, RPL19P21, CTD-2521M24.4, HYPK, RPL23AP3, CYP21A1P, KCNG4, CA5A, MIXL1, SHOX, USHBP1, AC073065.3, ATP8B3, LINC03042, U2AF1L4, C4orf36, F2RL3, FRMD8P1, ZNF583, TATDN3,
RP11-2I17.1, YWHAEP7, GRM6, CATSPERG, CHAF1B, H3-5, CHST5, MGC2752, KCTD19, AP006285.2, LRTOMT, AC019097.7, LIPH, PPP1R7, RP11-504G3.4, GABPB2, SVIP, UQCRHL, RP11-570L14.1, IPO5P1, CABP4, XPNPEP3, GALR1, C1orf56, DMAC2L,
CHST12, XKR9, CXADRP2, GTF2IRD2, FOXL2NB, CFAP97D1, MTND4P30, CTC-281F24.3, GEMIN6, ADAMTS4, FAM221B, FUT2, PGBD4, CBX3P5, RP11-286N22.8, CCDC122, DRAXIN, IZUMO2, RPL7P44, ZNF556, IGHVII-44-2D, EEF1A1P22, RP11-367G18.2, ZNF713, RPL23AP32,
CMB9-22P13.1, KLHL33, LA16C-431H6.6, ZBTB8B, MAP3K15, PMCHL1, SH2D3A, CH17-60O17.11, ZNF506, IL17REL, RBM22P2, RP11-428P16.3, SLC25A45, HNRNPA1P15, ELOCP33, ZNF26, ANKRD16, PTGIR, TRIM73, TCF23, RP1-296G17.3, RPS26P47, RP11-154D6.2, HERC2P5, LRRC36,
PDE4C, ZNF891, RP11-465N4.2, MORN3, RP11-473P24.2, ABCB9, SNRNP35, TSSC2, SCIMP, SPIRE2, HSPE1P10, HSP90AA4P, RPL21P123, RP11-46A10.6, SLC35E3, AP005901.1, PRSS27, AC005014.5, RPL34P27, TMEM105, RP11-346I3.2, ZNF766, KIR3DX1, DDX10P1, DSTNP2,
RP11-270M14.1, RP11-564A8.4, SLC9A4, ATG10, RPS26P15, TLCD2, ZNF718, RPL29P25, ALG14, RP11-330L19.1, LRMDA, ZIK1P1, TMSB4XP2, RP11-307A17.2, ZNF665, AP000936.1, ORC6, ZNF716, SHCBP1L, RP11-169L17.3, RPL13AP7, NAALADL2, RP11-353H3.1, OLAH, MTHFD2P1,
FAM221A, PLEKHD1, AC156455.2, C2orf81, PDCD6IPP2, MCF2L2, CTC-451P13.1, OR7D2, ASIC3, KIN, PPP5D1P, ZNF969P, AC002075.4, CDKL5, PCDHGA3, SUZ12P1, MPLKIP, OPHN1, RP11-1016B18.1, LRTM1, CYP3A43, TSLIG3C, SNUPN, RPS6P20, TMEM68,
S1PR2, BNIP3P28, TRMT10B, YWHAQP5, MRLN, APOBEC3D, CASP16P, HCAR1, AL353898.1, RPL18AP15, IDO2, MRI1, SLC25A16, KCNMB3, MDM4, AL354828.2, RP11-777J24.1, RP11-77H9.1, FAR2P3, AC005086.3, LYPD5, SLC29A4, MPV17L, ITPRIPL1, FAAP24,
PDE11A, HMGB1P1, CEACAM22P, FAM153CP, KB-1980E6.2, RP11-762H8.2, PDZD7, CHRNA7, RPL7AP3, SNX31, COX17, STK31, CFAP74, AC016712.1, RP11-229P13.2, OR4F13P, NANOG, AFMID, PKD1L2, GTF2IP7, NPFFR1, HINFP, SPATA6L, TRPV1, RPL7P47,
PRR23C, DECR2, KRTAP9-6, CTC-303L1.1, RP11-809N15.3, ZKSCAN3, ZNF793, MOGAT3, TMEM145, AC025335.1, RP11-566K19.12, RP11-674I16.2, KRT26, SLC14A2, PLPP2, RPS26P31, RP11-267J23.1, TMSB4XP1, LRRTM4, ABHD1, SHE, AC005176.2, ZNF283, RP11-820K3.3, WNT9B,
RP11-159F24.2, TMEM116, RPL13AP3, ODF2L, C2orf92, MRPS17P1, CRX, AC110926.4, RP11-586D19.1, FN3K, LRRC57, CNR2, KRT42P, VMAC, APOBEC3G, MARVELD3, RPL5P22, LPIN1, RP4-612B18.1, CTD-2179L22.1, TMEM266, AC079250.1, GSTA7P, FHL2
